Organism: Homo sapiens
Source: Harmonizome dataset MotifMap Predicted Transcription Factor Targets
Set type: transcription factor
Association: target gene-transcription factor associations predicted using known transcription factor binding site motifs
Measurement: association by computational motif search

Genes (108):
- DENND4C (DENN domain containing 4C)
- LGR6 (leucine rich repeat containing G protein-coupled receptor 6)
- MACROD1 (mono-ADP ribosylhydrolase 1)
- SYNGR1 (synaptogyrin 1)
- MICAL2 (microtubule associated monooxygenase, calponin and LIM domain containing 2)
- SLC1A4 (solute carrier family 1 member 4)
- AGO1 (argonaute RISC component 1)
- MAP3K1 (mitogen-activated protein kinase kinase kinase 1)
- RNF157 (ring finger protein 157)
- SFTPC (surfactant protein C)
- FAM193A (family with sequence similarity 193 member A)
- PDGFA (platelet derived growth factor subunit A)
- SCAMP3 (secretory carrier membrane protein 3)
- FSCN2 (fascin actin-bundling protein 2, retinal)
- RAB26 (RAB26, member RAS oncogene family)
- TRAPPC3 (trafficking protein particle complex subunit 3)
- USP9X (ubiquitin specific peptidase 9 X-linked)
- HOOK1 (hook microtubule tethering protein 1)
- SERTAD1 (SERTA domain containing 1)
- CORO1A (coronin 1A)
- FOXI1 (forkhead box I1)
- PRKAG2 (protein kinase AMP-activated non-catalytic subunit gamma 2)
- KCNJ11 (potassium inwardly rectifying channel subfamily J member 11)
- PLA2G4D (phospholipase A2 group IVD)
- REPIN1 (replication initiator 1)
- AXIN2 (axin 2)
- EFCAB5 (EF-hand calcium binding domain 5)
- MAN2A1 (mannosidase alpha class 2A member 1)
- ADGRB2 (adhesion G protein-coupled receptor B2)
- PSTPIP1 (proline-serine-threonine phosphatase interacting protein 1)
- CFAP141 (cilia and flagella associated protein 141)
- ARHGEF12 (Rho guanine nucleotide exchange factor 12)
- KANK1 (KN motif and ankyrin repeat domains 1)
- CHAC2 (ChaC glutathione specific gamma-glutamylcyclotransferase 2)
- AKAP12 (A-kinase anchoring protein 12)
- DENND1B (DENN domain containing 1B)
- NRSN1 (neurensin 1)
- SMAD3 (SMAD family member 3)
- RSAD1 (radical S-adenosyl methionine domain containing 1)
- NHSL3 (NHS like 3)
- PTK2B (protein tyrosine kinase 2 beta)
- PCDHAC2 (protocadherin alpha subfamily C, 2)
- CTNNA2 (catenin alpha 2)
- MAN2C1 (mannosidase alpha class 2C member 1)
- ADCY4 (adenylate cyclase 4)
- VIL1 (villin 1)
- FNDC1 (fibronectin type III domain containing 1)
- SLC12A5 (solute carrier family 12 member 5)
- GSDMA (gasdermin A)
- EHBP1L1 (EH domain binding protein 1 like 1)
- SYT9 (synaptotagmin 9)
- VWA5B2 (von Willebrand factor A domain containing 5B2)
- LOC400927
- MAPK8IP1 (mitogen-activated protein kinase 8 interacting protein 1)
- ITGB4 (integrin subunit beta 4)
- PPFIA4 (PPFI scaffold protein A4)
- FHOD3 (formin homology 2 domain containing 3)
- NSD1 (nuclear receptor binding SET domain protein 1)
- BAK1 (BCL2 antagonist/killer 1)
- ENO3 (enolase 3)
- KIAA0894
- UNC45B (unc-45 myosin chaperone B)
- MARVELD3 (MARVEL domain containing 3)
- ITGA6 (integrin subunit alpha 6)
- CANX (calnexin)
- DCAKD (dephospho-CoA kinase domain containing)
- MGC20647
- VASN (vasorin)
- EPC2 (enhancer of polycomb 2)
- CDH20 (cadherin 20)
- MIR124-3 (microRNA 124-3)
- THADA (THADA armadillo repeat containing)
- MSH5-SAPCD1 (MSH5-SAPCD1 readthrough (NMD candidate))
- KCNE5 (potassium voltage-gated channel subfamily E regulatory subunit 5)
- MAPK7 (mitogen-activated protein kinase 7)
- SEMA3F (semaphorin 3F)
- FBLIM1 (filamin binding LIM protein 1)
- CPA4 (carboxypeptidase A4)
- PLPPR1 (phospholipid phosphatase related 1)
- ARHGAP36 (Rho GTPase activating protein 36)
- SPECC1 (sperm antigen with calponin homology and coiled-coil domains 1)
- KRTAP1-4 (keratin associated protein 1-4)
- CLDN25 (claudin 25)
- RAB5IF (RAB5 interacting factor)
- MIR3131 (microRNA 3131)
- AKAP8L (A-kinase anchoring protein 8 like)
- LOC643355
- HMX2 (H6 family homeobox 2)
- SYNE1 (spectrin repeat containing nuclear envelope protein 1)
- KIF5C (kinesin family member 5C)
- CLDN2 (claudin 2)
- AP2M1 (adaptor related protein complex 2 subunit mu 1)
- C1RL-AS1 (C1RL antisense RNA 1)
- SRXN1 (sulfiredoxin 1)
- GPD1L (glycerol-3-phosphate dehydrogenase 1 like)
- CTSZ (cathepsin Z)
- MIR22 (microRNA 22)
- HOXD10 (homeobox D10)
- RPS6KL1 (ribosomal protein S6 kinase like 1)
- ROBO3 (roundabout guidance receptor 3)
- TAB1 (TGF-beta activated kinase 1 (MAP3K7) binding protein 1)
- TEF (TEF transcription factor, PAR bZIP family member)
- VEZT (vezatin, adherens junctions transmembrane protein)
- FIBP (FGF1 intracellular binding protein)
- PLCB3 (phospholipase C beta 3)
- GNAS (GNAS complex locus)
- UBXN10 (UBX domain protein 10)
- NHLH1 (nescient helix-loop-helix 1)

Set: E12
epididymal sperm binding protein 1. The protein encoded by this gene belongs to the sperm-coating protein family of epididymal origin. This protein and its canine homolog are the first known examples of proteins with four tandemly arranged fibronectin type 2 (Fn2) domains in the Fn2-module protein family. [provided by RefSeq, Jul 2008] (NCBI Entrez Gene Database, 64100)
